# PMC7935785-CAS-112-1026-s002.docx-0-Up-regulated Genes

Organism: Homo sapiens
Source: Enrichr library Rummagene signatures
Set type: gene sets mined from supplementary tables of open-access papers
Resource: https://rummagene.com/

Labelled up (16):
- ANO9 (anoctamin 9)
- CA8 (carbonic anhydrase 8 (inactive))
- CNNM1 (cyclin and CBS domain divalent metal cation transport mediator 1)
- EZHIP (EZH inhibitory protein)
- GBP1 (guanylate binding protein 1)
- GBP2 (guanylate binding protein 2)
- GBP3 (guanylate binding protein 3)
- GCNT2 (glucosaminyl (N-acetyl) transferase 2 (I blood group))
- HS3ST2 (heparan sulfate-glucosamine 3-sulfotransferase 2)
- IFITM1 (interferon induced transmembrane protein 1)
- IFITM3 (interferon induced transmembrane protein 3)
- KCNN1 (potassium calcium-activated channel subfamily N member 1)
- LRRC73 (leucine rich repeat containing 73)
- MGAT1 (alpha-1,3-mannosyl-glycoprotein 2-beta-N-acetylglucosaminyltransferase)
- PCARE (photoreceptor cilium actin regulator)
- VSTM2A (V-set and transmembrane domain containing 2A)

Study: PMC7935785
